Organism: Homo sapiens
Source: Enrichr library BioPlex 2017
Set type: proteins that physically interact with the named protein or belong to its complex
Resource: http://bioplex.hms.harvard.edu/

Genes (30):
JUN, GEMIN8, CSNK1A1, USP9Y, ITSN2, RBM15B, GIT2, SNX33, NCK2, GAS7, RBM15, FCHSD1, PALLD, PLCG1, ARHGEF7, ARHGEF6, PDCD2L, ITSN1, BAIAP2, EPS15L1, DACH1, GEMIN6, NCK1, FBXO28, ARMC8,
GIT1, GRB2, ZFYVE9, GEMIN2, RAB11FIP5

Gene set: NCKIPSD
